Organism: Homo sapiens
Source: HGNC gene groups

Members (15):
KCNK10, KCNK7, KCNK12, KCNK15, KCNK16, KCNK5, KCNK1, KCNK4, KCNK3, KCNK13, KCNK6, KCNK9, KCNK18, KCNK17, KCNK2

Gene group: Potassium two pore domain channel subfamily K (KCNK)
The two-pore-domain potassium channel a family of 15 members form what is known as 'leak channels' which possess Goldman-Hodgkin-Katz (open) rectification. These channels are regulated by several mechanisms including oxygen tension, pH, mechanical stretch, and G-proteins. Their name is derived from the fact that the alpha subunits consist of four transmembrane segments, each containing two pore loops. As such, they structurally correspond to two inward-rectifier alpha subunits and thus form dimers in the membrane.
Identifier: HGNC group 277
Parent terms: subgroup of Voltage gated ion channels; subgroup of Potassium channels (KCN)
